Gene list: TG(20:2n6/18:1(9Z)/20:4(5Z,8Z,11Z,14Z))
Species: Homo sapiens
Database: Harmonizome dataset HMDB Metabolites of Enzymes
Link: http://www.hmdb.ca/metabolites/HMDB53396
Set type: metabolite
Association: protein-metabolite associations by manual literature curation
Measurement: association by literature curation

Genes (34):
APOA1, APOA4, APOA5, APOB, APOC3, APOE, CD36, CEL, CES1, CETP, CPT1A, CPT1B, CPT2, DGAT1, DGAT2, LIPA, LIPC, LIPE, LIPF, LIPG, LPL, MGLL, MOGAT1, MOGAT2, MOGAT3,
MTTP, P4HB, PLB1, PNLIP, PNLIPRP1, PNLIPRP2, PNPLA3, PNPLA4, SLC27A1
